# branching involved in blood vessel morphogenesis (GO:0001569)

Organism: Mus musculus
Source: miEAA, GO Annotations indirect mature

microRNAs (134):
- mmu-miR-466i-3p
- mmu-miR-539-3p
- mmu-miR-5135
- mmu-miR-126a-5p
- mmu-miR-709
- mmu-miR-20a-5p
- mmu-miR-680
- mmu-miR-17-3p
- mmu-miR-146a-5p
- mmu-miR-3069-3p
- mmu-miR-329-3p
- mmu-miR-665-3p
- mmu-miR-324-3p
- mmu-miR-210-3p
- mmu-miR-3065-5p
- mmu-miR-182-5p
- mmu-miR-150-5p
- mmu-miR-124-3p
- mmu-miR-298-5p
- mmu-miR-125b-1-3p
- mmu-miR-466q
- mmu-miR-669a-3p
- mmu-miR-200b-3p
- mmu-miR-223-3p
- mmu-miR-19b-3p
- mmu-miR-7025-5p
- mmu-miR-15a-5p
- mmu-miR-124-5p
- mmu-miR-26a-5p
- mmu-miR-17-5p
- mmu-miR-1a-3p
- mmu-miR-7220-5p
- mmu-miR-1b-3p
- mmu-miR-343
- mmu-miR-133a-3p
- mmu-miR-363-5p
- mmu-miR-449a-5p
- mmu-miR-291a-3p
- mmu-miR-200c-3p
- mmu-miR-3095-3p
- mmu-miR-1199-5p
- mmu-miR-375-3p
- mmu-miR-467f
- mmu-miR-344e-3p
- mmu-miR-106a-5p
- mmu-miR-675-3p
- mmu-miR-1897-5p
- mmu-miR-301b-3p
- mmu-miR-126a-3p
- mmu-miR-690
- mmu-miR-129-5p
- mmu-miR-1912-3p
- mmu-miR-541-5p
- mmu-miR-149-5p
- mmu-miR-302b-3p
- mmu-miR-425-5p
- mmu-miR-24-3p
- mmu-miR-190a-5p
- mmu-miR-764-5p
- mmu-miR-7b-5p
- mmu-miR-686
- mmu-miR-1192
- mmu-miR-669e-5p
- mmu-miR-434-3p
- mmu-miR-7018-5p
- mmu-miR-6998-3p
- mmu-miR-384-5p
- mmu-miR-295-3p
- mmu-miR-340-5p
- mmu-miR-759
- mmu-miR-196b-5p
- mmu-miR-3089-5p
- mmu-miR-466i-5p
- mmu-miR-342-3p
- mmu-miR-672-3p
- mmu-miR-5626-3p
- mmu-miR-3057-5p
- mmu-miR-34b-5p
- mmu-miR-27b-3p
- mmu-miR-1195
- mmu-miR-466d-5p
- mmu-miR-29b-3p
- mmu-miR-30a-5p
- mmu-miR-302a-3p
- mmu-miR-294-3p
- mmu-miR-669a-3-3p
- mmu-miR-3473c
- mmu-miR-30e-5p
- mmu-miR-105
- mmu-miR-26b-5p
- mmu-let-7b-5p
- mmu-miR-466f-3p
- mmu-miR-139-5p
- mmu-miR-381-3p
- mmu-miR-20b-5p
- mmu-miR-9-5p
- mmu-miR-30c-5p
- mmu-miR-185-5p
- mmu-miR-16-5p
- mmu-miR-362-3p
- mmu-miR-669o-3p
- mmu-miR-706
- mmu-miR-93-5p
- mmu-miR-669c-3p
- mmu-miR-1933-3p
- mmu-miR-3093-3p
- mmu-miR-466k
- mmu-miR-200a-3p
- mmu-miR-203-5p
- mmu-miR-3074-2-3p
- mmu-miR-677-5p
- mmu-miR-1843b-5p
- mmu-miR-140-5p
- mmu-miR-181a-5p
- mmu-miR-335-3p
- mmu-miR-499-5p
- mmu-miR-495-3p
- mmu-miR-125a-3p
- mmu-miR-429-3p
- mmu-miR-410-3p
- mmu-miR-30d-5p
- mmu-miR-344d-3p
- mmu-miR-3082-5p
- mmu-miR-30b-5p
- mmu-miR-466l-5p
- mmu-miR-431-5p
- mmu-miR-196a-5p
- mmu-miR-3104-3p
- mmu-miR-654-3p
- mmu-miR-29a-3p
- mmu-miR-377-3p
- mmu-miR-302d-3p
- mmu-miR-1258-5p
- mmu-miR-692
